Organism: Homo sapiens
Source: DSigDB
Evidence: text mining of abstracts

Genes named with it (17):
- ALB (albumin): PMID 20165547, 23545677, 19849871, 19894050, 20697163
- APP (amyloid beta precursor protein): PMID 24117120, 21093545, 21038675, 21038675, 22627185, 23555730
- AURKB (aurora kinase B): PMID 20402792, 24144744, 23555730, 21866697, 21798326
- CYLD (CYLD lysine 63 deubiquitinase): PMID 23223415, 24291768, 24333392, 22854213, 24061739, 22850426
- CYREN (cell cycle regulator of NHEJ): PMID 20438489, 22948045, 22767688, 20822762, 23324855, 22531659
- INS (insulin): PMID 23289901, 22078413, 21533606, 23584594, 22587435, 19890987
- LNPEP (leucyl and cystinyl aminopeptidase): PMID 22528106, 21695120, 22854213, 22587435, 20809197, 23019497
- LYZ (lysozyme): PMID 23054332, 24291768, 23011822, 24144744, 24291767, 20377777
- PHETA1 (PH domain containing endocytic trafficking adaptor 1): PMID 24962395, 24844428, 24053331, 23006962, 22347595, 24995181
- PRDX2 (peroxiredoxin 2): PMID 23081827, 22836831, 19890987, 20067571, 19960337, 24324497
- SAA1 (serum amyloid A1): PMID 24446872, 21830877, 23704321, 22850426, 24876668, 22359896
- SGCD (sarcoglycan delta): PMID 24638708, 24638707, 24638473, 24638391, 24638465
- SLC25A20 (solute carrier family 25 member 20): PMID 24594050, 21725500, 21038675, 21764704, 21764704, 23303071
- SOD1 (superoxide dismutase 1): PMID 20111867, 20176017, 22343036, 19997911, 22542526, 24466000
- TAS2R62P (taste 2 receptor member 62, pseudogene): PMID 24555862, 22627185, 23555730, 22595040, 22595040, 24252272
- TGFBI (transforming growth factor beta induced): PMID 24425855, 20458218, 24473223, 20697279, 24831201, 22850414
- TTR (transthyretin): PMID 22187309, 23732480, 22553674, 20165547, 21917755, 21733562

Compound: Congo red
